ERBB2-ERBB4 signaling pathway
Rattus norvegicus, Gene Ontology annotations

The series of molecular signals initiated by binding of a ligand to a ERBB4 receptor on the surface of a cell, followed by transmission of the signal by a heterodimeric complex of ERBB2 and ERBB4. ERBB2, which does not bind any known ligand, is activated through formation of a heterodimer with another ligand-activated ERBB family member such as ERBB4.

Identifier: GO:0038135
Synonyms: ERBB2-ERBB4 signalling pathway; HER2-HER4 signaling pathway
Parent terms: is a ERBB2 signaling pathway; is a ERBB4 signaling pathway
Aspect: biological process
Evidence codes: IDA direct assay; IEA electronic annotation; ISO sequence orthology

Genes annotated directly (5):
- Erbb4 (erb-b2 receptor tyrosine kinase 4): involved in, ISO
- Hbegf (heparin-binding EGF-like growth factor): involved in, IEA; ISO
- Ereg (epiregulin): acts upstream of or within, ISO | involved in, IEA; ISO
- Erbb2 (erb-b2 receptor tyrosine kinase 2): acts upstream of or within, IDA PMID:19632177 | involved in, IDA PMID:19632177; IEA; ISO
- Nrg1 (neuregulin 1): acts upstream of or within, ISO | involved in, ISO
